Organism: Homo sapiens
Source: miEAA, miRPathDB WikiPathways mature

microRNAs (21):
hsa-miR-193b-3p hsa-miR-92a-1-5p hsa-miR-27a-3p hsa-miR-146b-5p hsa-miR-34b-5p hsa-miR-3126-3p hsa-miR-145-5p hsa-miR-145-3p hsa-miR-429 hsa-miR-135a-5p hsa-miR-561-3p hsa-miR-125a-5p hsa-miR-30a-5p hsa-miR-4795-5p hsa-miR-7-1-3p hsa-miR-34a-3p hsa-miR-27a-5p hsa-miR-875-5p hsa-miR-150-3p hsa-miR-200a-3p hsa-miR-512-5p

microRNA set: Gastric Cancer Network 2
